Gene list: aryl hydrocarbon receptor binding
Species: Homo sapiens
Database: Harmonizome dataset GO Molecular Function Annotations 2023
Description: Interacting selectively and non-covalently with an aryl hydrocarbon receptor. (Gene Ontology, GO_0017162)
Link: http://amigo.geneontology.org/amigo/term/GO:0017162
Set type: molecular function
Association: gene-molecular function associations from curated gene annotations
Measurement: association by literature curation

Genes (7):
- ARNT (aryl hydrocarbon receptor nuclear translocator)
- ARNT2 (aryl hydrocarbon receptor nuclear translocator 2)
- BMAL1 (basic helix-loop-helix ARNT like 1)
- NCOA2 (nuclear receptor coactivator 2)
- TAF4 (TATA-box binding protein associated factor 4)
- TAF6 (TATA-box binding protein associated factor 6)
- TBP (TATA-box binding protein)
